Gene set: H3K79me2 astrocyte hg19
Species: Homo sapiens
Database: Enrichr library ENCODE Histone Modifications 2015
Set type: genes marked by a histone modification in a cell type, from ChIP-seq
Resource: http://genome.ucsc.edu/ENCODE/downloads.html

Genes (2000):
GTF3C6 SNORD105 CERCAM RPAIN HDAC8 ACOT13 DDB2 SNORD88C CENPI GLI4 LDAH CDC26 ZFAND4 LOC100506844 DCTN3 ANKH DNALI1 POU2F2 ALDOA PPIL2 ARL2BP F2RL2 ARL10 MIR550A1 PARD3B
NBPF15 CYBC1 PCBP1 LOC100507557 ZNF578 UQCC3 ZNF829 LOC100506012 ZNF732 SCAND1 MRPS11 ZNHIT2 MIR550B1 GIT1 IFTAP GXYLT2 QRSL1 PTGS2 MAN2B2 AHSA1 PRXL2B SNORD52 ZNF274 RPUSD3 RAD51D
KAT8 SPATA2L CDO1 LOC150776 CRIPT FKTN HSD17B10 ZXDB SLC30A4 MIRLET7A1 LOC100506033 TST DNAJC27-AS1 SCNM1 SLC71A3P MRPS17 METTL2B SGF29 SNORA61 RABEPK PFDN2 YPEL3 CCAR2 TRAIP NECAB3
NUDT22 TDP2 PPP6R2 SIRT6 ARRDC4 ARL2-SNX15 PLP2 TRIM45 FBXL22 CCDC87 MTRF1 POLR2H BAG1 SNAPC5 ZNF358 FSAF1 MED1 NHLRC1 SPAG5 RHOD EIF3I EIF3K TBCB ESS2 SYS1
DMPK RAD51B TMEM35B KRT10-AS1 LOC219347 MTMR14 HINT2 WDCP LARS2 TAF8 ACAA2 GUSB SHPK OGG1 TEDC2 MVK FAM220A DRC9 ANKRD49 PITPNM2 ADGRE5 RBM45 CUEDC2 PCED1A DNLZ
SPAG5-AS1 PIERCE2 MRPL34 NBR2 TPGS1 MMACHC GLYCTK COA4 HAUS5 NOL9 TATDN3 KBTBD6 LINC00467 NIT1 POLA2 AMN1 PRR19 AFMID EOGT TXNL4B TOMM7 TMX4 PDP1 AIFM2 C8orf33
WASF1 DNPH1 UBR7 MIR4658 SNORD74 E2F1 POLR3K MIR3162 USP30 LOC727710 PSMB6 FAM50B FAM185A TET3 LOC100130950 SNORD33 DSN1 POLR2I POLE2 MED29 PRPSAP2 VPS45 ARMC2 ARRB1 TOR1A
GGT7 C12orf43 PRDX5 ATP5F1A CORO1B ATF6B SNORD95 SNORD25 HSPA1L SNORD38A ZNG1C PLD2 UBIAD1 RDH5 RNF215 GOLGA1 MRPL28 CFAP210 EBLN3P C19orf25 ZNF585B PEX10 NAXE HDHD3 EMX2
KCTD5 ZDHHC4 SNORA56 LIMK1 TCP11L2 ATXN7L3 LETMD1 WDR27 GPRASP3 NR1H3 PGM5P2 RRP7BP HYI ATN1 APH1B INO80B-WBP1 JMJD8 KIZ ZNF425 MTRES1 RCCD1 PKIG MMP19 TCEAL1 HSPBP1
RAD51C TAF5 CEP78 ZFP90 CISD1 PIGQ MLKL ZNF287 IRF9 TCIRG1 ZNF252P TCIM CALM3 ZDHHC24 TMEM214 MKNK1 MIR4745 BACE1 GINS3 SLC25A20 ROCK1P1 MYBL2 SERGEF YEATS4 ZNF559
TRMT5 PRKCSH DEPDC5 ZNF432 MIR1292 TRPT1 DDX59 ODF2 SNORA72 NSMCE1 MIR4722 PGBD3 RARG TSPAN31 HECTD3 SNORD32A TOR1B BAHCC1 IGHMBP2 PCDH1 SNORD28 SLC2A6 TECPR1 JUP PSTPIP2
FLCN SGTA ZNF747 ZNF699 MGC72080 TUT7 TADA2A GSS ASCC1 ZNF570 THADA CCDC82 CIDECP1 CHMP6 UBXN8 ZNF189 DSCC1 NAPRT SHKBP1 LRFN4 MRPL21 GTF2H3 DUT ZNF700 PPP1R3D
RPL9 LOC441242 PAF1 LTBR ZNF555 METTL25 TEX9 LOC100499484 ZNF10 PIN1 COMMD1 ZNF814 PSMD5 CDCA3 LOC554206 ZNF318 SPRYD4 PAQR7 GLMP MIR1322 PTGR1 TBC1D13 ATP5MK ZNF414 NOP16
TTC38 MRPL41 SLC52A2 THAP7 DOT1L MPV17L2 THOC5 DYNC2LI1 TSLIG3C SRGAP2B FLAD1 SCLY MIR3146 MIR4690 STX5 DPY19L3 BCAS4 CDKN2D ATP6V1G2 NLE1 SNORA71A LOC100131733 MTOR FDX2 SDHAF2
CENATAC ENTPD5 EXD3 MED24 LOC254100 ING5 MRPL16 RSPRY1 ALG14 MRM3 AP4E1 TRAPPC2B SNORD105B FSTL3 KRT7 PRCP SNORA24 SCO2 AFG1L TUBE1 POP5 DENND6B LOC729156 LOC284385 TRPM4
IL11 SNORD93 SRY RNF103-CHMP3 CHTF18 TECR NSMCE2 NLRP1 GSTK1 LY6E FAM32A COMMD10 RTN4IP1 ASPSCR1 ATG9A GRN AK9 PGLS P3H3 IFIT5 LIAS DAP3 MCM3AP PDPK1 LOC100288637
TRMT2B PHF7 GPR155 TCOF1 INPP5B TAS2R20 SDHAF1 SNORD50A CTH RRN3P3 SNORD50B LOC645513 ZNF470 RPP25L TYMS CPS1 MIR663A C1orf54 IDUA HMMR DHX40 ALDH1L2 PIH1D1 CTNNBIP1 MIR22
ZNF850 GDE1 COQ7 COPZ2 ZNF48 LANCL1 D2HGDH IFT27 TUT1 PNPLA3 MIR3687 XRCC1 HSCB TYMSOS CTNS SNORA52 SNORD110 POLR2G EIF1AD SNORA71E NAGA LAMTOR4 ZNF530 FIGNL1 SNORD102
DRC4 ANAPC16 AMDHD2 SNORD54 SLC17A5 AP4B1 GDAP2 PLA2G6 ULK2 DYNLT2B SNORD104 BLOC1S1-RDH5 MIR629 ZNF75A NKIRAS1 TBC1D32 SNORA10 LOC100134868 MIR3142 NDUFA3 MTMR11 GPR3 PEMT VCF2 ARRDC2
SNORD35B LOC641367 UBQLN4 SNORA33 TUBB4B LOC100507466 SNORD46 SNORD27 TK1 SNORD126 COQ5 SCARNA9 WARS2 MRPL49 TSGA10 PHOSPHO2 SCARNA27 MDP1 ZNF621 VPS25 PRPF4 ZNF500 SLC25A46 SMIM29 TMEM42
MCOLN1 KLHL17 CSTPP1 RPL23AP7 MSX2 LPCAT4 ZNF839 ZFP69B CFAP61 IL11RA HMGCL NME7 DMAC2L PIGK C19orf44 IL10RB VKORC1L1 MIR194-1 DCAF4 MRPL46 GBA1LP WDR18 RAD9A ADRB2 FANCE
RGS17 TSFM BUD31 NUDT15 CDC25C SNORD29 HAUS1 ZNRD2 ZIK1 BBOF1 DNAL4 ZNF671 RMI2 CLN3 USP27X CIP2A ZNF225 TMSB4X COLGALT1 ASNSD1 ZNF624 LCAT L2HGDH CST3 DNAL1
CABLES2 EHBP1L1 DPP3 MIR3167 LRRC46 VPS33A IFT52 CSTF2 MRPL4 CACNB3 ZNF579 AP1S3 ALKBH2 GNS SEPSECS SLC38A7 ST6GALNAC4 RNF40 TMEM256-PLSCR3 C1orf74 ERI2 ZNF547 PIGX PIGA PHF19
FAM218A IPMK ATG16L2 MMP17 QTRT1 EPM2A CLBA1 LOC100128822 MIR301B USP28 IRAK1BP1 TSSK4 LYRM7 MIR3944 SFR1 DTD1 TMSB10 PDXDC2P ARGFXP2 PKDCC DMAC1 KHDC1 NRIP3 ASB16-AS1 AAAS
SPATA25 ZRSR2 FANCI RBL1 TEKTIP1 SNORA68 PARP6 MIRLET7E ZWINT ZFP3 TRUB2 CCDC15 SYF2 FIBIN MIR708 ZNF276 HAX1 RNF135 MIR26B BBS1 MMAA TVP23B TP53I13 CTBS SNORA44
NDUFAF8 PMS1 GBX2 C4orf46 ZNF271P PTOV1 ABHD6 DHRS12 RBM5-AS1 ZNF300P1 ZNF793 DDX27 TTC13 RPLP2 FAM135A CEP19 MPI BORCS8-MEF2B CFAP36 FAU MRE11 SEPTIN5 ZNF329 BSCL2 HACD1
LMLN STYXL1 WRAP53 RANGRF MRPL38 BLOC1S1 RFLNB POLL SMPD1 TEX22 CYB561A3 PYROXD2 ISG15 AKR1A1 SLC25A33 HELQ H2BC8 MIR4646 AUP1 PEX6 PAFAH1B3 LOC100506469 EOLA2 NT5C ZNF782
ZNF559-ZNF177 DUSP23 MRPL9 ARHGAP1 ACP2 RBAK THAP7-AS1 CNTF TAF9B WASHC5 SPATA20 USP5 FUNDC1 PRECSIT MIDN MSRB1 MRI1 CYB5R1 MIR4517 RNF166 TRIM21 LIPA CD24 HEATR6 SLC27A4
SNORA16A TCTN3 ZNF784 SLC25A5-AS1 ZNF552 PABPN1 IFT88 RACK1 IFT54 AARSD1 ABHD18 MCCC2 SNORA7B TRMT10B ABCC3 TMEM169 LOC150197 ZER1 TCEAL9 LIN52 LINC00685 RFC5 NGDN NMRAL1 ZNF783
SLC35A4 FAM76A TCEANC ZNF684 TUBG2 MECR TUBB2B ASH2L MED16 SLC38A12 HSDL2 MRPL54 ANKRD39 RABL2A ARHGEF10 CSDC2 METTL27 LSM3 MRPS18C CROT TRAPPC2L ZNF230 SNORA81 AARS1 FIBP
MINDY4 HMGB1 MRPS23 AGFG2 SCARNA6 MSH3 ZNF568 CENPP HIRIP3 KALRN ALKBH6 DYNLT4 ERVK13-1 SNF8 TOP1MT POM121 ARMCX6 CIART MED18 ZNF615 NDUFA7 SHMT1 ZBTB37 CDC6 ERCC4
SLC60A2 KLHL27 LOC642236 HLA-E DUS2 LIN37 PTRH1 LOC440434 MIR618 MAN1B1 PAFAH2 SMUG1 NXNL2 POLR2J3 LOC339803 PARS2 NUP188 LOC100129845 TMEM72-AS1 CENPM ZNF181 KMT2D ZNF33B ACYP1 MRPS24
ZNF155 GPN2 NSL1 RRP12 ANKRD30BL NMNAT1 SLC25A16 IL32 SNRNP25 NADSYN1 PSMG3-AS1 KIF7 PODNL1 NMB TIMM10B TROAP CSTB GABPA ZSWIM4 MIR185 CETN3 MCAT GSTM1 KATNA1 MBD4
H2BC10 DNAJC27 CPSF4 POLR2J4 TNFRSF12A TRAM1L1 TARS3 DENND10 FNDC4 SCARNA9L TMEM106A IMMP2L PMM1 DHRS1 ZSCAN21 ZNF333 MEGF8 COQ6 ALDH16A1 TPRG1L GMEB1 CBY1 TMEM141 TTF1 XAB2
CCDC167 HMOX2 MIR4738 BTBD2 H2AC18 SARS2 SNORD21 IRGQ CFAP298 PIGY IQCB1 YIPF1 MIRLET7F1 SNORA17A BCL7C KANK2 GALNT11 MRM2 MAGI2 MIR1539 DCLRE1B LOC652276 RNASEH2A SNORD10 H3C10
SRP68 NQO2 ROGDI RPA2 SEC61B RFNG LRRC45 HROB ZNF100 RRN3P1 TRNAU1AP MIR603 CTU1 THOP1 SETDB1 TOX2 SLC39A1 ZNF788P CRYL1 DCPS TIMCC WBP2 ACOT2 LOC100130581 SNORD100
CEP41 MIEN1 SLC39A3 KCNE4 TTPAL DZIP3 ALG9 XPO5 FRS3 EIF2D MIR658 RWDD2B RNF5P1 LOC100306951 ALG12 ZNF614 SCARNA15 ZNF786 RING1 OSTM1 LOC648987 ZNF343 ID1 H2BC5 SLC26A6
RNASEK TMEM147 NOL8 TSC2 METTL2A FAM161B SDHD RNF113A ZNF18 TRMT1L HMOX1 CDKN3 PHB2 NTHL1 TSPAN6 ZNF561 ALG8 SLC49A4 LOC391322 PSMG1 ZNF222 CPPED1 METTL18 ZNF229 ZMYND12
ACAA1 SNORD11 PAAF1 MIR135B NR1D1 ZNF283 ZNF132 LCMT2 MRPL11 RCE1 ADHFE1 ZNF785 PABPC1L MPC1 NUBPL LRRK1 SCAND3 MYH7B IFI27L2 SCAI CGAS BLOC1S5 SNRPD2 POLR3A TOE1
PCYOX1L CD320 MMAB ACYP2 SLC16A2 CHKB OXLD1 FIG4 SNAI2 EIF2B1 LOC285540 LOC100506068 NFKBIL1 RETSAT ACTR5 LOC646851 UBE2D4 ZNF175 PEX39 BLZF1 TUBA1B ZFP28 SUPT4H1 PXMP4 LOC100128398
ELOA SAR1B CLPTM1L ZNF768 SPRTN TANGO6 PRXL2C TMED1 RPS28 FLJ21408 ZNF234 POP4 MPST MRPL58 SCRN2 IL1R1 WDR3 GALNS TIRAP ZNF527 ZNF32 RPS21 STARD5 SNHG8 ECM1
LOC100133091 PLEKHG4 BCAS2 MCM10 ATG4D RPL41 KCTD17 LOC100133957 TUBB2A SNORD45B GDAP1 LRRC8E FBXO17 TRMT112 FHIP2B GLRB SNORA17B SCRIB DHODH HMCES TYK2 NELFB TCEAL3 ZNF169 LOC100506421
PHETA1 SLC12A9 KCND1 ZNF823 ZNF790 SNORD4A PDAP1 LOXL3 CLPP CCDC57 CRNDE CHLSN PIGH GNPAT PKD1 C8orf48 CREB3L4 TTC12 TOP6BL ZNG1E VPS16 DUSP3 NDUFAF1 DUSP18 ABHD8
LOC284801 MIR215 SNORA69 SPIN2B TMEM138 SUMF2 IQCC ERAL1 H1-10-AS1 LOC100859930 MIS18A PEX7 ZNF37A ULK3 MIGA2 UGGT2 LOC595101 LOC100506668 KATNB1 CLCN6 TMEM14A ABITRAM FBRS LAMTOR2 TFPT
SNORD73A TRIM5 NIT2 RMDN1 SNORD9 CHEK2 EEF1A1 RFT1 PEX3 TMEM256 YY1AP1 MDH1 MT1X TMEM107 ITPKB DHRS4 MRPL15 CROCC MIR4519 CCDC25 SLIT2 VIPAS39 ZNF585A GNPTAB LOC440288
SWT1 CAD FDXR CCDC89 PTHLH LOC100505549 GLMN CIAO3 CC2D1A JOSD2 MIR762 ZNF471 RILPL2 CDK5RAP3 CCDC180 SDHAP1 JRKL INO80B PCBP1-AS1 FTL MIR637 NUDT1 AMZ2 LOC401397 URM1
LOC100289341 WDR91 DNTTIP1 ZNF319 ADA PRORSD1P PRMT9 TAF6 NAT9 TUBB1 TP53TG1 DOCK11 DHX38 TEX261 RBM8A FZD8 KIAA1958 ZNF37BP DACT3 GLOD4 HPS1 SPACA6 ZNF546 NUP88 CCDC124
CAPG SIRT3 NEMP1 NFKBIB ENTPD3-AS1 ARMC7 ABCC4 NR2C2AP SAMD11 CUTC EDEM2 PNPO MINDY1 CNN1 DNAJC28 ZNF613 PYGL CAMK1 TMEM219 ATP2A1 KMT5C MOAP1 RPGR LOC100505622 NDUFA1
SNORA2A CYBA TMTC2 NUDCD2 HACL1 GMIP RASSF4 PRXL2A TARS2 ANAPC1 MIR330 OLFML3 DRC10 MTX3 DLGAP1-AS1 TBC1D9B EAF1 DPH1 PEX26 LOC100652768 UNK DPCD AGAP11 LOC100630923 PRDX2
BCDIN3D CD55 SCML1 TMEM8B ABCB8 TRIM25 ELMOD3 LIMK2 LOC729603 MTFR2 MIR365A MIR152 TMEM205 ZNF837 MIR1248 ZNF136 EOLA1 LAMTOR5 RNASEK-C17orf49 PTGR2 ZBED8 NATD1 ZNF689 FZD4 PRUNE1
TAF12 NSMCE4A RASGRF2 GUSBP11 SNORD8 SAXO6 PIGW ZNF266 SNORA6 TIGD2 STX8 SECISBP2 SNX32 DENND10P1 NCAPD3 RUSC1 FANCA ERGIC3 PHTF1 GTF3C1 RNF31 ZNF566 SMIM26 LOC100506660 TUBA1A
SH3BGR SLC13A3 SMYD5 TRIM46 LEKR1 ISOC1 DTX3L RAB15 SERPINB8 CEP131 NOXA1 MRPL10 KLHL36 TNFAIP2 AGBL3 RBMXL3 COQ4 FAM222B TUSC1 PMS2P4 PINK1 SNORD72 DDX51 SVBP CUTA
SMDT1 MIR92B NUP43 C2orf76 BOLA1 CUL9 RMND5B CDK5 LOC100507462 GPAM BBS2 CNPY4 ZNF764 ASF1B ARHGEF39 MIR4305 EEF1AKMT1 RABL2B LOC100506713 ZNF692 LOXL4 ADCK1 MIR663B ZNF510 MIR3180-5
IDH3B LOC144438 SELENON MIR4254 CRELD2 NETO1 XKR8 SLC38A9 LYSMD1 UQCR10 AIMP2 MAGI2-AS3 NPC2 PEX1 CHCHD5 GINS4 RSPH3 LOC100507244 MAB21L1 GPX7 ATP5ME KCTD2 OPA3 ISG20 IDNK
ZNF528 IFT172 COX15 H4C9 ARHGAP33 LOC253039 MIR761 ZNF14 ZNF17 PAXX CCDC32 PMVK SLC35D4 OLMALINC PIMREG OSBPL7 TMEM53 COMMD4 RUSF1 UROD ZNF701 ZNF446 SMIM20 MPV17 PSMD13
POLE4 PRIM1 SNORA27 ZNF345 H3C6 CHKB-CPT1B ARV1 HTRA2 PCIF1 ACTG1 DDX28 TOMM6 DUS3L MUTYH GPN3 BNIP1 CALR3 HEXIM2 LRFN3 BEX4 SNORD26 STRA13 ECSCR NT5C3B MCM5
DUSP6 ADAMTS13 ALG10B LOC100506178 PECR NIPAL3 LINC00327 TACO1 ZC3H10 USP40 DNAJC9-AS1 ANKRD26 TMEM91 ZNF569 HIP1 ANGPTL5 IRF2BP1 MIR378D2 MIR4322 ENSA GINS2 CERS5 RIC8A GEMIN6 OSBPL11
PCOLCE ZNF417 LOC100272228 H2BC20P KDM8 STK16 SNORA13 POU6F1 CCDC142 ZNF576 SCARNA2 STAT6 SNORA80E TICAM2 PYCR1 SFXN2 WFDC3 TRPV2 TVP23C BPHL NDUFB3 TBL3 LOC642361 PPP2R3B CEP162
C2orf42 LOC100144603 SH2B1 TNFAIP6 S1PR2 IGIP THYN1 LENG1 CHAC1 PILRB AACS TMEM62 SFXN4 ANKZF1 DBI RFC2 HSPB1 PRKAB1 KIF27 LDOC1 NOC4L STPG1 MYG1 WDPCP HELZ2
LURAP1 STK11IP NUDT12 ZNF567 GJB7 NOL12 TCTN1 ZNF778 LRRC8B FIRRM TRAPPC5 LBX2 HEMK1 HDAC5 HSPBAP1 MIR92A1 ODAD4 DNAJC18 CHKA ADAMTS16 NR2C1 BORCS8 CCDC137 TRIP4 ALG3
CTPS2 TMEM230 SORD NEU1 MGAT5B GCC2 ABRAXAS1 CCDC28A CCS TVP23C-CDRT4 ETFB MPND SBDS EXOC8 CYCS FITM2 MIR567 TWNK LYSET U2AF1L4 UCK1 PHETA2 ZNF2 PIGF PBX2
ZNF724 HDDC3 AIG1 MTHFR RSL1D1 R3HDM4 LOC96610 ATP5PD PFAS IFT122 SNORD82 GAA ZNF341 INO80E SIRT2 B4GALT2 IFT43 SDSL ACACA ALAS1 CCDC61 NIF3L1 BTN3A3 LOC339874 SLC38A6
DHX37 GOSR1 NIPSNAP1 NAT14 CTU2 ZC3H8 ZNF717 IFT81 MRPS12 MIR4683 LIMA1 ENGASE RPL15 GET3 MANEA KRTCAP2 NDUFS7 DPH6 SEPTIN7P2 BTF3L4 PCGF6 IRAK2 ARFIP2 NANS USP20
AGA WDR70 GDF15 TMEM101 GPR137 MIIP LIAT1 ISCA2 KICS2 FOXS1 LOC728752 PLPPR2 INPP5E PPIEL RPAP2 SNORA28 RUNDC1 RWDD2A TMA7 RBM15B PDIK1L NUDT19 MAP3K10 MIR503HG KRT19
HINFP TTC31 SNORA64 C10orf88 CIB1 PSMG3 ASB8 FANCD2 SLC35H1 MIR3198-1 MIR4530 PDCD7 MCRS1 MAPK3 PICK1 MIR130B ANTKMT TBCK SPHK1 KIAA0930 MCCC1 BCAS3 GPR137C MAGEH1 TIMM8B
SLC25A39 TRIM61 IGFBP6 ATRIP EZH1 ORAI2 ZDHHC18 MRPL50 CAMTA2 ZNF610 SNORD83A SLC25A4 RAB3B TEFM C1RL-AS1 MIR125A SRM LOC81691 GAS5 ANKRD54 LOC286467 IFITM3 WASHC3 ZNF771 SPAST
CPNE3 ZNF436-AS1 LOC100132891 EEFSEC ZNF239 ASPHD2 LIPT1 PRPF31 PCYOX1 FLOT2 HMG20B SNORD15B SPRED3 SH3BP1 TICAM1 APBA3 ALG10 SUMF1 HEXD BTBD6 OSGEPL1 ZNF331 BABAM1 H1-10 PSENEN
SNORA46 FAM229B CDC40 PMS2 ADAT2 MYO19 TOMM40L LOC147804 INTS15 AARS2 TAF6L ARX GK ZNF70 LOC100506314 MLYCD ATG10 LOC100379224 ALAD MIR1282 CHMP5 PPCS TPCN1 SART1 QNG1
ZNF630 TBXA2R CCNK GRAMD4 TK2 NOP9 COQ3 MSANTD3-TMEFF1 MIR99B CCDC3 MAP2K5 DYM SNAPIN TIMM29 ZKSCAN4 MDH2 ZNF420 BRD3OS NEK3 BANF1 ZNF594 PHOSPHO2-KLHL23 RPUSD1 PABIR3 SNORD69
C1RL C11ORF48 ATAD3A POLH TTLL1 CENPH WRAP73 RPL39L ZSCAN22 TMEM132A LOC220729 BAP1 XPC RIT1 HIGD2A MIER3 FERRY3 ZNF300 FAHD2A NUDT16 PRPF38A HNRNPUL1 EMG1 MFAP5 H3C8
ERMARD MIR553 ZNF761 DUS1L PTENP1 BRCA1 ATP8B2 ABTB1 MIR639 CBX8 ZNF302 AUNIP IVD ZNF101 SDHAF4 MRPL43 CCDC9 DOLK MCM2 DGCR6L ERLIN2 ATP1A1-AS1 TIGD7 ACSS3 DDX11
BPNT1 TGFBI DHFR ZNF606 BAD PSMA7 LINC00471 EXOSC5 CCPG1 RFXANK ISOC2 CDPF1 KRI1 GGA3 ZNF337 ARL2 BEND7 MIR564 CRTC1 ZNF875 SP110 ZSCAN31 SYDE2 FLYWCH2 RBM42
HTATIP2 CIT GCDH MIR3656 APOBEC3C LCTL GON7 ZNF224 ADI1 TYW1 ZNF584 GM2A TIPIN LOC100505687 SUGT1P1 LOC284023 VPS11 POLM ZNF492 SCARNA17 NACAD ZNF619 TET1 LOC100289561 DNAJC9
ZNF573 ZNF77 ING4 ALG2 HYCC2 MIR3189 COG1 MRPS21 CHD3 DYNLT2 POP1 ABHD14B STX4 ZNF398 ZMAT5 MND1 FAM168B TMSB15A ZNF607 BCKDHA ZNF557 PMF1-BGLAP DTX3 SETD6 FBXL6
DUSP2 MYL6B ZC3HC1 ZNF502 VPS9D1 VPS26B ZGRF1 ZNF213 PIK3IP1 ITGB3 LOC100505666 C18orf32 LY6E-DT CPSF7 NRSN2 USE1 LOC729678 ELP1 FRA10AC1 RAB36 DMAP1 LARP7 PEBP1 SDCBP2 ESYT1
WDR90 OGFOD3 COPS7A KCTD18 ACY1 OSBPL1A SSR4 MPP3 PARP9 CC2D2B ARL3 TOB2P1 PRR13 DIMT1 MRPS7 FAM3A DEMA1 STBD1 ZNF252P-AS1 CCL2 ACAD8 ZNF284 PDCD2L SNORA36A MT1E
YIF1B APOBEC3B GLA C6orf120 ANKRD9 ANKAR RBM48 ARID3A YIPF2 PMF1 LOC100288069 HYPK GNPDA1 FECH PRRT2 PIGB VPS28 C9orf78 ECT2 TEPSIN BRME1 ZNF486 MIR4762 MAPDA VEPH1
EFCAB6 EID2B B3GALT5-AS1 KRT10 CRTAP UTP6 LOC100288432 DENND1A POMZP3 SNORD65 SYS1-DBNDD2 LOC389906 ZIC1 UNC13B HERC2 SNORD71 SLC35G1 C3orf18 SNORD70 GRIPAP1 MIR4516 STAG3L4 POM121C PDCD11 GRK2
SLC25A5 ZSCAN30 GDPGP1 ZNF487 URGCP LOC201651 PSMB10 GLB1L LOC100499489 INPP5K MAPK7 NABP2 TIMM23 ETFDH CHMP4A POLQ PCLAF SPC24 MIR424 BLOC1S5-TXNDC5 ZNF408 PLEKHM1P1 B9D2 OAZ3 SS18L1
DELE1 RBAK-RBAKDN RMND5A ZNF440 ZNF223 DYNC2I1 HNRNPH2 AGBL5 SNORA50C GET1 PPOX PRKRIP1 PLEK2 MTIF2 OPHN1 TMEM161A SIRT5 GEMIN8 DHX34 SNORD1B PKMYT1 ZNF862 TMEM234 SUOX SNAPC4
